Organism: Sus scrofa
Source: Gene Ontology annotations
Aspect: biological process
Evidence codes: IBA biological aspect of ancestor; IEA electronic annotation; IMP mutant phenotype

Genes annotated directly (3):
- RHOA (ras homolog family member A): involved in, IMP (occurs in oocyte) PMID:25485583
- KASH5 (KASH domain containing 5): involved in, IBA; IEA
- ASPM: involved in, IEA

Further genes annotated to more specific terms (35):
ARHGEF2, CCDC66, CDK5RAP2, CENPA, CFL1, CLASP1, DCTN1, DYNC1H1, ENKD1, GJA1, GPSM1, GPSM2, HDAC3, HTT, INPPL1, ITGB1, KAT5, KPNB1, LLGL2, MISP, MOS, NDC80, NSFL1C, NUMA1, NUSAP1,
PAFAH1B1, PKHD1, SKA1, SKA2, SKA3, SPDL1, SPIRE1, SPIRE2, UBXN2B, ZW10

GO term: spindle localization
Any process in which is the spindle is transported to, and/or maintained in, a specific location.
Identifier: GO:0051653
Synonyms: establishment and maintenance of spindle localization; spindle localisation
Parent terms: is a cell cycle process; is a organelle localization
Child terms with annotated genes: establishment of spindle localization (36)
